Organism: Homo sapiens
Source: Harmonizome dataset GO Cellular Component Annotations 2015
Set type: cellular component

Genes (139):
- ADCY5 (adenylate cyclase 5)
- AHI1 (Abelson helper integration site 1)
- ANO2 (anoctamin 2)
- ARL13B (ARF like GTPase 13B)
- ARL2 (ARF like GTPase 2)
- ARL3 (ARF like GTPase 3)
- ARL6 (ARF like GTPase 6)
- ARR3 (arrestin 3)
- ATP8A2 (ATPase phospholipid transporting 8A2)
- BBS4 (Bardet-Biedl syndrome 4)
- CACNA1F (calcium voltage-gated channel subunit alpha1 F)
- CEP290 (centrosomal protein 290)
- CEP41 (centrosomal protein 41)
- CEP89 (centrosomal protein 89)
- CETN1 (centrin 1)
- CETN2 (centrin 2)
- CFAP126 (cilia and flagella associated protein 126)
- CNGB3 (cyclic nucleotide gated channel subunit beta 3)
- CSNK1A1 (casein kinase 1 alpha 1)
- CYS1 (cystin 1)
- DCDC2 (doublecortin domain containing 2)
- DYNC2H1 (dynein cytoplasmic 2 heavy chain 1)
- DYNC2I1 (dynein 2 intermediate chain 1)
- DYNC2I2 (dynein 2 intermediate chain 2)
- DYNC2LI1 (dynein cytoplasmic 2 light intermediate chain 1)
- DYNLL1 (dynein light chain LC8-type 1)
- DYNLL2 (dynein light chain LC8-type 2)
- DYNLRB1 (dynein light chain roadblock-type 1)
- DYNLRB2 (dynein light chain roadblock-type 2)
- EFCAB7 (EF-hand calcium binding domain 7)
- ELMOD3 (ELMO domain containing 3)
- FAM161A (FAM161 centrosomal protein A)
- GLI1 (GLI family zinc finger 1)
- GLI2 (GLI family zinc finger 2)
- GLI3 (GLI family zinc finger 3)
- GNAT1 (G protein subunit alpha transducin 1)
- GNAT2 (G protein subunit alpha transducin 2)
- GNAT3 (G protein subunit alpha transducin 3)
- GPR161 (G protein-coupled receptor 161)
- GPR83 (G protein-coupled receptor 83)
- GRK2 (G protein-coupled receptor kinase 2)
- GRXCR1 (glutaredoxin and cysteine rich domain containing 1)
- IFT122 (intraflagellar transport 122)
- IFT140 (intraflagellar transport 140)
- IFT172 (intraflagellar transport 172)
- IFT20 (intraflagellar transport 20)
- IFT22 (intraflagellar transport 22)
- IFT25 (intraflagellar transport 25)
- IFT27 (intraflagellar transport 27)
- IFT38 (intraflagellar transport 38)
- IFT43 (intraflagellar transport 43)
- IFT46 (intraflagellar transport 46)
- IFT52 (intraflagellar transport 52)
- IFT54 (intraflagellar transport 54)
- IFT56 (intraflagellar transport 56)
- IFT57 (intraflagellar transport 57)
- IFT70B (intraflagellar transport 70B)
- IFT74 (intraflagellar transport 74)
- IFT80 (intraflagellar transport 80)
- IFT81 (intraflagellar transport 81)
- IFT88 (intraflagellar transport 88)
- INHA (inhibin subunit alpha)
- INPP5E (inositol polyphosphate-5-phosphatase E)
- IQCB1 (IQ motif containing B1)
- IQCE (IQ motif containing E)
- KIF17 (kinesin family member 17)
- KIF3A (kinesin family member 3A)
- KIF3B (kinesin family member 3B)
- KIF3C (kinesin family member 3C)
- KIFAP3 (kinesin associated protein 3)
- KNCN (kinocilin)
- MAK (male germ cell associated kinase)
- MCHR1 (melanin concentrating hormone receptor 1)
- MERTK (MER proto-oncogene, tyrosine kinase)
- MYO3B (myosin IIIB)
- MYO5A (myosin VA)
- MYO7A (myosin VIIA)
- MYRIP (myosin VIIA and Rab interacting protein)
- NEK8 (NIMA related kinase 8)
- NPHP1 (nephrocystin 1)
- NPHP3 (nephrocystin 3)
- NPHP4 (nephrocystin 4)
- NPY2R (neuropeptide Y receptor Y2)
- OCRL (OCRL inositol polyphosphate-5-phosphatase)
- PAFAH1B1 (platelet activating factor acetylhydrolase 1b regulatory subunit 1)
- PCARE (photoreceptor cilium actin regulator)
- PCDH15 (protocadherin related 15)
- PCM1 (pericentriolar material 1)
- PDC (phosducin)
- PDE4C (phosphodiesterase 4C)
- PDE6D (phosphodiesterase 6D)
- PKD1 (polycystin 1, transient receptor potential channel interacting)
- PKD1L1 (polycystin 1 like 1, transient receptor potential channel interacting)
- PKD2 (polycystin 2, transient receptor potential cation channel)
- PKD2L1 (polycystin 2 like 1, transient receptor potential cation channel)
- PKHD1 (PKHD1 ciliary IPT domain containing fibrocystin/polyductin)
- PPEF2 (protein phosphatase with EF-hand domain 2)
- PRKCA (protein kinase C alpha)
- PROM1 (prominin 1)
- PTCH1 (patched 1)
- PTGS1 (prostaglandin-endoperoxide synthase 1)
- PTPRK (protein tyrosine phosphatase receptor type K)
- RAB10 (RAB10, member RAS oncogene family)
- RAB14 (RAB14, member RAS oncogene family)
- RAB15 (RAB15, member RAS oncogene family)
- RAB27A (RAB27A, member RAS oncogene family)
- RAB8A (RAB8A, member RAS oncogene family)
- RHO (rhodopsin)
- RILPL1 (Rab interacting lysosomal protein like 1)
- RILPL2 (Rab interacting lysosomal protein like 2)
- RP1 (RP1 axonemal microtubule associated)
- RP2 (RP2 activator of ARL3 GTPase)
- RPGR (retinitis pigmentosa GTPase regulator)
- RPGRIP1 (RPGR interacting protein 1)
- SAG (S-antigen visual arrestin)
- SHANK2 (SH3 and multiple ankyrin repeat domains 2)
- SMO (smoothened, frizzled class receptor)
- SPA17 (sperm autoantigenic protein 17)
- SPATA7 (spermatogenesis associated 7)
- SPTBN5 (spectrin beta, non-erythrocytic 5)
- SSTR3 (somatostatin receptor 3)
- STRC (stereocilin)
- SUFU (SUFU negative regulator of hedgehog signaling)
- TBC1D30 (TBC1 domain family member 30)
- TBCC (tubulin folding cofactor C)
- TNPO1 (transportin 1)
- TOPORS (TOP1 binding arginine/serine rich protein, E3 ubiquitin ligase)
- TTC21B (tetratricopeptide repeat domain 21B)
- TTC8 (tetratricopeptide repeat domain 8)
- TUBG1 (tubulin gamma 1)
- TULP1 (TUB like protein 1)
- TULP3 (TUB like protein 3)
- UMOD (uromodulin)
- UNC119B (unc-119 lipid binding chaperone B)
- USH1C (USH1 protein network component harmonin)
- USH2A (usherin)
- WDR19 (WD repeat domain 19)
- WDR35 (WD repeat domain 35)
- WHRN (whirlin)

Gene list: primary cilium
A cilium found on many different cell types that is typically present in a single copy per cell. A primary cilium may have a variable array of axonemal microtubules and may or may not contain molecular motors. (Gene Ontology, GO_0072372)
Link: http://amigo.geneontology.org/amigo/term/GO:0072372
